Relations of Homo sapiens ANAPC5 in curated interaction databases, through Pathway Commons

ANAPC5 interacts with AKAP8L (BioGRID) [PMID 35831314]; ANAPC1 (IntAct/DIP/BioGRID/HPRD) [PMID 10318877, 10500174, 10922056, 11076961, 12956947, 16648845 and 10 more]; ANAPC10 (IntAct/DIP/BioGRID/HPRD) [PMID 10318877, 10922056, 16648845, 21186364, 25043029, 26083744 and 4 more]; ANAPC11 (IntAct/DIP/HPRD) [PMID 10922056, 12956947, 16648845, 25043029, 26083744, 27120157 and 1 more]; ANAPC13 (IntAct/DIP/BioGRID) [PMID 20360068, 22939629, 25043029, 26083744, 27120157, 27509861 and 2 more]; ANAPC15 (IntAct/DIP/BioGRID) [PMID 23007861, 25043029, 26083744, 26496610, 27120157, 27509861 and 1 more]; ANAPC16 (IntAct/DIP/BioGRID) [PMID 20360068, 25043029, 26083744, 26344197, 27120157, 27509861 and 2 more]; ANAPC2 (IntAct/DIP/BioGRID/HPRD) [PMID 10318877, 10500174, 10922056, 12956947, 20360068, 21186364 and 10 more]; ANAPC4 (IntAct/DIP/BioGRID/HPRD) [PMID 10318877, 10500174, 10922056, 12956947, 16648845, 20360068 and 13 more]; ANAPC7 (IntAct/DIP/BioGRID/HPRD) [PMID 10318877, 10500174, 10922056, 16648845, 20360068, 21186364 and 8 more]; ANO6 (IntAct/BioGRID) [PMID 28514442, 33961781]; APC2 (HPRD) [PMID 16648845]; APEX1 (BioGRID) [PMID 28986522]; ATL3 (BioGRID) [PMID 33961781]; BACH1 (IntAct/BioGRID) [PMID 21988832]; BAG2 (BioGRID) [PMID 33961781]; BLK (IntAct/BioGRID) [PMID 32707033]; BRD1 (BioGRID) [PMID 31753913]; BRD3 (BioGRID) [PMID 30554943]; BUB1B (IntAct/BioGRID) [PMID 20360068, 27509861, 33961781]; BUB3 (IntAct) [PMID 20360068]; C16orf87 (IntAct/BioGRID) [PMID 28514442, 33961781]; C6orf141 (IntAct/BioGRID) [PMID 28514442]; C9orf78 (BioGRID) [PMID 35241646]; CCNF (BioGRID) [PMID 36114006].
ANAPC5 interacts with CCT8L2 (BioGRID) [PMID 33961781]; CDC16 (IntAct/DIP/BioGRID/HPRD) [PMID 10318877, 10500174, 10922056, 16648845, 20360068, 21186364 and 11 more]; CDC20 (IntAct/DIP/BioGRID) [PMID 20360068, 23160376, 25306918, 26811472, 27114510, 27120157 and 2 more]; CDC23 (IntAct/DIP/BioGRID/HPRD) [PMID 10318877, 10500174, 10922056, 16648845, 20360068, 21186364 and 9 more]; CDC26 (IntAct/DIP/BioGRID/HPRD) [PMID 10922056, 16648845, 20360068, 25043029, 26083744, 27120157 and 3 more]; CDC27 (IntAct/DIP/BioGRID/HPRD) [PMID 10318877, 10500174, 10922056, 12956947, 14657031, 15082755 and 23 more]; CDT1 (BioGRID) [PMID 18162579]; CFAP97 (IntAct/BioGRID) [PMID 26496610]; CHMP4B (BioGRID) [PMID 31586073]; CIAO2A (BioGRID) [PMID 33961781]; CIB2 (BioGRID) [PMID 33961781]; CIMAP3 (BioGRID) [PMID 26186194]; CREBBP (BioGRID) [PMID 16319895]; CRYL1 (IntAct/BioGRID) [PMID 28514442, 33961781]; CUL3 (BioGRID) [PMID 35563538]; CUL4A (IntAct/BioGRID) [PMID 21145461]; CUL9 (BioGRID) [PMID 33705438]; DCX (BioGRID) [PMID 35952650]; DDA1 (BioGRID) [PMID 37689310]; DUSP16 (BioGRID) [PMID 33961781]; DYRK1A (BioGRID) [PMID 31024071]; E2F1 (BioGRID) [PMID 22580462, 25368385]; EGLN3 (BioGRID) [PMID 26972000]; EP300 (BioGRID) [PMID 16319895]; ESR1 (IntAct/BioGRID) [PMID 31527615].
ANAPC5 interacts with ESR2 (IntAct/BioGRID) [PMID 21182203, 29509190]; FAM167A (BioGRID) [PMID 33961781]; FBXO5 (IntAct/DIP/BioGRID) [PMID 16921029, 26083744, 33961781]; FKBP5 (BioGRID) [PMID 35271311]; FZR1 (IntAct/DIP/BioGRID/HPRD) [PMID 10500174, 12956947, 21186364, 23160376, 25043029, 26083744 and 3 more]; GALNT9 (BioGRID) [PMID 33961781]; GPR156 (IntAct/BioGRID) [PMID 28514442, 33961781]; GRAP2 (IntAct/BioGRID) [PMID 26186194, 28514442]; GTF2E1 (BioGRID) [PMID 26344197]; H2AC4 (BioGRID) [PMID 27248496, 33961781]; H2AC8 (BioGRID) [PMID 27248496, 33961781]; H2BC21 (BioGRID) [PMID 35271311]; H3C1 (IntAct/BioGRID) [PMID 29568061]; H3C10 (IntAct/BioGRID) [PMID 29568061]; H3C11 (IntAct/BioGRID) [PMID 29568061]; H3C12 (IntAct/BioGRID) [PMID 29568061]; H3C2 (IntAct/BioGRID) [PMID 29568061]; H3C3 (IntAct/BioGRID) [PMID 29568061]; H3C4 (IntAct/BioGRID) [PMID 29568061]; H3C6 (IntAct/BioGRID) [PMID 29568061]; H3C7 (IntAct/BioGRID) [PMID 29568061]; H3C8 (IntAct/BioGRID) [PMID 29568061]; H4C1 (BioGRID) [PMID 30804502]; H4C11 (BioGRID) [PMID 30804502]; H4C12 (BioGRID) [PMID 30804502].
ANAPC5 interacts with H4C13 (BioGRID) [PMID 30804502]; H4C14 (BioGRID) [PMID 30804502]; H4C15 (BioGRID) [PMID 30804502]; H4C16 (BioGRID) [PMID 30804502]; H4C2 (BioGRID) [PMID 30804502]; H4C3 (BioGRID) [PMID 30804502]; H4C4 (BioGRID) [PMID 30804502]; H4C5 (BioGRID) [PMID 30804502]; H4C6 (BioGRID) [PMID 30804502]; H4C8 (BioGRID) [PMID 30804502]; H4C9 (BioGRID) [PMID 30804502]; HECW2 (BioGRID) [PMID 24163370]; HSPA8 (BioGRID) [PMID 33961781]; HSPB8 (BioGRID) [PMID 33961781]; HULC (BioGRID) [PMID 32572027]; ID2 (BioGRID) [PMID 35440621]; INF2 (BioGRID) [PMID 33961781]; IQCN (IntAct/BioGRID) [PMID 28514442, 33961781]; KATNAL2 (IntAct) [PMID 26929214]; KNG1 (IntAct/BioGRID) [PMID 26186194, 28514442, 33961781]; L3MBTL1 (IntAct/BioGRID) [PMID 24981860, 28514442, 33961781]; LATS2 (IntAct/BioGRID) [PMID 24255178, 29183995, 32707033]; LMBR1L (BioGRID) [PMID 31073040]; MAD2L1 (IntAct/BioGRID) [PMID 27509861, 33961781]; MAGIX (IntAct/BioGRID) [PMID 26186194, 28514442, 33961781].
ANAPC5 interacts with MAPK6 (IntAct/BioGRID) [PMID 21900206]; MDC1 (BioGRID) [PMID 17827148, 22990118]; MED19 (IntAct) [PMID 15175163]; MYO1E (BioGRID) [PMID 35831314]; NAA11 (BioGRID) [PMID 33961781]; NCAPH2 (IntAct/BioGRID) [PMID 28514442]; NEK2 (BioGRID) [PMID 29863498, 33961781, 36736316]; NEK3 (BioGRID) [PMID 36736316]; NOTCH1 (IntAct/BioGRID) [PMID 23022380]; NPAS1 (BioGRID) [PMID 33961781]; OFD1 (IntAct/BioGRID) [PMID 26638075]; PABPC1 (BioGRID/HPRD) [PMID 15082755]; PAXIP1 (BioGRID) [PMID 22990118]; PENK (IntAct/BioGRID) [PMID 26186194, 28514442, 33961781]; PHF8 (BioGRID) [PMID 23979597]; PHKA1 (BioGRID) [PMID 33961781]; PLBD1 (BioGRID) [PMID 33961781]; PLEKHA4 (BioGRID) [PMID 31091453]; PLEKHA5 (BioGRID) [PMID 35952650]; PPP4R1L (BioGRID) [PMID 33961781]; PSMA5 (BioGRID) [PMID 34831298]; PTEN (IntAct/BioGRID) [PMID 21241890]; RAD51B (BioGRID) [PMID 33961781]; RBM28 (BioGRID) [PMID 33961781]; RECQL4 (BioGRID) [PMID 29229926].
ANAPC5 interacts with RPS14 (BioGRID) [PMID 35952650]; RPS19 (BioGRID) [PMID 35831314]; SF3B3 (BioGRID) [PMID 33961781]; SH3KBP1 (BioGRID) [PMID 19531213]; SIRT6 (BioGRID) [PMID 34244565]; SKP1 (BioGRID) [PMID 33961781]; SMARCAD1 (BioGRID) [PMID 21549307]; SMURF1 (BIND/HPRD) [PMID 15761153]; SMURF2 (BIND/HPRD) [PMID 15761153]; SNX21 (IntAct/BioGRID) [PMID 28514442]; SOX2 (IntAct/BioGRID) [PMID 23667531]; SRP9 (BioGRID) [PMID 35271311]; SULT1C4 (BioGRID) [PMID 33961781]; TFDP1 (BioGRID) [PMID 25368385]; TGFBR1 (BIND/HPRD) [PMID 15761153]; TIPARP (BioGRID) [PMID 35439318]; TNRC6A (BioGRID) [PMID 28813667]; TP53BP1 (BioGRID) [PMID 22990118]; TRAK2 (BioGRID) [PMID 33961781]; TRIM25 (BioGRID) [PMID 29117863]; TRIM33 (BioGRID) [PMID 23160376]; TRIM67 (BioGRID) [PMID 36215168]; TTLL1 (IntAct/BioGRID) [PMID 26186194, 28514442]; UBE2S (BioGRID) [PMID 25306923]; UBXN6 (BioGRID) [PMID 33961781].
ANAPC5 interacts with USP37 (BioGRID) [PMID 21596315, 26299517]; VCPIP1 (BioGRID) [PMID 33961781]; XPO1 (BioGRID) [PMID 26673895]; ZBTB16 (IntAct/BioGRID/HPRD) [PMID 16169070].
ANAPC5 is in a complex with ANAPC1 (IntAct/CORUM) [PMID 9469815, 9695848, 10318877, 14681455, 15678131, 16364912 and 1 more]; ANAPC10 (IntAct/CORUM) [PMID 9695848, 10318877, 14681455, 15678131, 16364912, 16896351]; ANAPC11 (IntAct) [PMID 9695848, 14681455, 15678131, 16364912, 16896351]; ANAPC13 (IntAct) [PMID 9695848, 14681455, 15678131, 16364912, 16896351]; ANAPC15 (IntAct) [PMID 9695848, 14681455, 15678131, 16364912, 16896351]; ANAPC16 (IntAct) [PMID 9695848, 14681455, 15678131, 16364912, 16896351]; ANAPC2 (IntAct/CORUM) [PMID 9469815, 9695848, 10318877, 14681455, 15678131, 16364912 and 1 more]; ANAPC4 (IntAct/CORUM) [PMID 9469815, 9695848, 10318877, 14681455, 15678131, 16364912 and 1 more]; ANAPC7 (IntAct/CORUM) [PMID 9469815, 9695848, 10318877, 14681455, 15678131, 16364912 and 1 more]; CDC16 (IntAct/CORUM) [PMID 9469815, 9695848, 10318877, 14681455, 15678131, 16364912 and 1 more]; CDC23 (IntAct/CORUM) [PMID 9469815, 9695848, 10318877, 14681455, 15678131, 16364912 and 1 more]; CDC26 (IntAct) [PMID 9695848, 14681455, 15678131, 16364912, 16896351]; CDC27 (IntAct/CORUM) [PMID 9469815, 9695848, 10318877, 14681455, 15678131, 16364912 and 1 more].